Organism: Mus musculus
Source: Enrichr library JASPAR PWM Mouse 2025
Set type: genes with a predicted binding motif of a transcription factor near the promoter
Resource: https://jaspar.elixir.no/

Genes (2500):
Fbf1 Lsm10 Mterf1a Ces1g Prrg4 Capza2 Trat1 Or5d14 Kbtbd7 Adh7 Rmi2 Fabp6 Snca Ibsp Spag6 OR5K2 Klrd1 Arid3b Prss2 OR52E6 Slc11a2 Tspan33 OR14C36 Pcdhgb1 Arl9
Or2l13 Dipk1c Ly6g5c Rreb1 Gdpd4 Axdnd1 Mc2r Hcfc2 Rbm22 Bpifa3 Or2w3 Foxl1 Or56a3 GOLGA8G Mkrn2 Mdfic2 Adam20 Wdr43 Fpr2 Unk Or4d2 Psmb1 PRR23B Or5d3 Adam17
Or1m1 Neurod4 Mis18a Or2v2 Vpreb1a Srrm3 Mrpl54 Or10w1 Adam2 Abcf3 Mageb6-ps Abhd11 Timm10b Calhm5 Pter Gramd1c Lin7c Mrpl4 Ccdc74a PPAN-P2RY11 Galnt2 Clic6 Iqub Cabs1 Gimap4
Tapbp Micu1 Or51g1 Zfp865 Spring1 Slx4 Dytn Dtd1 Fbxo47 Zfp212 Ano2 Ifrd1 Tbc1d7 Ppp1r16a Alpk1 Nras Hc Ube2a Ppid Vegfd OR2AP1 Il17rd Trmt10c Cyfip1 Auh
Ccdc33 Dgkb Impg1 Tmem106b OR4A16 Tmx2 HCAR3 Or5an1 Nbr1 Cntf DEFB135 Spata46 Atp10b Trim2 Gga2 Zfp638 H2al3 Scn2a Klrk1 Abcg2 Ppp1r3a Klhl6 Nxt2 Eif2d OR10H2
Mplkip Dhx29 Cabcoco1 Sfmbt2 Actr5 Btla Arhgap36 Steap4 Hormad1 Snx15 Cyb5b Klk6 Arg2 Poln Hck Polr1a Or52n2 Ginm1 Or4k2 Samd9l Nop14 Or1j1 Lmod3 Sft2d1 Tspoap1
Trmu OR7D4 Zfp414 Casc3 Alas2 Nf2 Adamts9 Slc35a2 Gzmb Or2f2 ZNF25 Ddit4l Fcer2a Col3a1 Tppp2 Spam1 Cnot7 Stc1 Cops8 Cabin1 Tmpo Crkl Krt20 Mff Zc3h15
Larp4 Gpr22 Tet3 Bnip3l Lrrc41 Tes Hsd17b4 Mrps21 CYP2A7 OR7E24 Ttc3 Ing3 Ppp1r3g Qsox2 M6pr Or5m3 Or2t6 Pigb ZNF724 Potefam1 Apba3 Mrps2 KIAA0586 Zic3 Trim31
Mtrr Gimap1 Arpc2 Or3a1 Hsd17b14 Or5as1 Scn3a Dnah8 CES2 Nus1 Mtfr2 Atp23 Hexa Wrap53 Atp1b4 Or10c1 Lgi4 Zfp536 Lysmd3 Cables1 Mtrex H2bc4 Brms1l Casp12 Gpr107
SSX4B Fblim1 Tjap1 Astl A1bg Fam174b Fgd1 Slc9a4 Slc25a14 Mrpl16 Or51f1 Colec12 Pigu Dnaja1 Or6n2 Mmp13 Actl9 Foxk1 Neurod1 Gna15 Cdh12 Nup35 MIURF Mastl KRTAP10-11
Bcl2a1a Ccdc3 Tnmd Dnajc6 Gbp6 Plekha8 Foxo4 Timm9 Spink7 Ifna7 Or2a5 Ccnyl1 Crybb2 Ap4s1 Helt Pate3 Ifnar2 Cln8 Cwc15 Hif1an Ifit3 Popdc3 C1ql2 Cct4 Dcakd
Ankra2 Clrn2 Xrcc6 Dsg4 Rpl29 Radx Pappa Jarid2 Plpp1 Lztr1 Sri Nsdhl Zkscan5 Fam177a Trub1 Agtr2 C1qtnf1 St8sia3 Slc34a2 Rtraf Edrf1 Or10a2 Tnk2 Cd163 Tulp2
CNTNAP3C Vps25 Ccdc59 Trim69 Defa6 Pcdhac2 Mro RNASE7 Bpi Fgf13 Tmco2 Ypel3 Slc37a4 Pdzd11 Morc3 Alkbh1 Or2k2 Dpp10 Pp2d1 Pmel Zpld1 Or52j3 Acad10 Slpi Fgf10
Arhgap9 Exog ZNF34 Neurl4 Gins3 Slc35b2 Hey2 Fdft1 Mageb16 Ddx54 Pdhx Tnfaip6 Gje1 Tgfbrap1 Ca10 Or51a7 Tmem131 Tmigd3 Cwc25 Efcab14 CLCA4 Cenpc1 Syne2 Slc12a6 Syn3
Cpne2 Triml2 Nalcn Myo5b RASA4B Synj2bp Dtymk Akr1d1 Rbm41 Rwdd3 B3gnt5 Cav3 Stim2 Zbtb22 Mlycd TUBA3C Mrpl50 Cnot11 Tnfrsf11a Clec12b Slc22a16 Atoh1 Pcdha8 Dcbld1 Trap1
Catspere1 Map6 Camk1g Arpc1b Tgif1 Usp21 Pabir3 Pxdn Peli2 Slc25a38 Bcl11b Pjvk Gast Tada2a KRTAP4-12 Tmx1 Trim5 Awat2 Utp15 MS4A6A Cfap107 Saysd1 Cylc2 Krt15 Kti12
Stoml3 Ubp1 Ugcg Spag5 Snapc1 Endod1 Dcaf7 Frmpd4 Ccdc17 Or52e4 Nbdy Eif3f Ermn Plaa Gcfc2 Or4c11 Chchd1 Exoc1 Prx Slc48a1 OR2A4 Usp7 Znhit3 Pcdhga5 Kif3c
Mep1b Tmem213 Rtl3 Hbs1l Nampt Selenbp1 Pcdh10 Ankrd22 Avl9 OR2AK2 Csrp1 Or6k6 Rnft2 Nmt1 Lcor Vps45 Cnot10 Blzf1 Rhog Kcnk15 ZNF558 Sptssb Milr1 Xrcc5 Gon7
Abcb5 Tmem263 Or10g6 NT5C1B-RDH14 SPDYE21 DYNLT1 Pla2g2a Scamp4 Or11h4 Ctnnb1 Lamp5 LOC107987479 Chac2 OR56B4 Sirpb1a Ppp2cb Rpl38 Cntn3 Tamm41 Rlig1 OR4X2 Sycp2 Plg Bfar Or4k15
Lrrc10 Aldh3b2 Atp6v0a1 Slc25a30 Rhbdf2 Tfap2b Lyve1 Apool Mnd1 Slc43a1 Thap2 Pygb Olig3 Med23 Stk24 Glra3 Tefm Apobec4 Pigg Fancl Slitrk1 Tm4sf19 Pcdhb9 Ramac Dmd
Jagn1 Mier1 Hormad2 Sec24c Adgrf4 Or56b1 Krtap1-4 Or9k2 Slc26a8 Sap130 RSPH3 Bend6 LY6S Mgp Prodh2 Fnbp4 Ndufa12 Rab1a Zc3h7b Nutm1 Tenm4 ZNF213 Mpg Pld2 Zc3hc1
Dmac2 Ccdc14 Il33 Or6k2 CTAG1B Or2h1 Slc38a11 Dlc1 Rmdn2 Dctn3 Ltbp1 Cyp17a1 Cox7b2 Mrps10 Adam10 Uqcrh Cct6a S100a9 Itm2c Hao1 Gen1 Lig4 Cxcl5 Vamp4 Slc25a42
SPATA31A1 Kif13b BOLA2B Tulp3 Cdadc1 Bub3 Tmem232 Mrpl32 Lama2 Oxnad1 Prr14 Nup37 N4bp2l2 Trim10 Tex13d Pkig Clptm1l Atp13a3 Zfp647 OR5AC2 Cyb5a Golt1a Serpina1f Psmd4 Mterf4
Pcdhga11 Styx Or2w1 Dffa Cdin1 Rplp1 METTL2B Fyttd1 Ermard Mgam2-ps Ankrd13c Irf2bp1 Zfp239 Tgm7 Rpl35a Eif4a3 Ell2 Rbis Clec16a Adat3 Knstrn ADH1B M1ap Lypd3 Ap4e1
Tecrl Eef2k Tm4sf4 Gtf2f2 Syngr1 Tbc1d31 Iqcg Tdo2 Klb Or6c1 Slc30a7 Sfmbt1 Cd300lg Or5d16 Cfap20dc Ttc1 OR2A1 Cpsf6 Erap1 Serpinb13 Mpz Cplane2 Gfap Dnah6 Klkb1
Bola3 Zc2hc1b DNAH7 Cbll1 Gpr141 Tmed2 Acsl6 Cetn3 H2BW1 Pibf1 H2ab2 Trem2 DEFB132 Or6c70 Med28 Magix Serpinb10 Mdc1 Atad1 OR5K4 Med19 FAM90A19 Srms Or4d10 Strc
Sqor PPP1R2C Eml6 Or4d5 Rnpc3 Hes2 Phgdh Mre11a DEFB105B Taco1 Ifi211 Tchhl1 Ctnnbl1 Slc5a10 Bphl Hs3st2 Fer Glb1 Chga Cct3 Mlana Cep128 Ephx4 Smpdl3a RNF113A
Siglecl1 Smarcad1 Simc1 Atp6v0d2 Il36rn Nudt1 Samd3 Itsn2 Tmprss15 Or6k3 Nlrp14 ZNF233 Entpd4 Fam240b Srp54a Pomk Phyh OR2J2 Pik3c3 Mppe1 Fam53a Or4c12 Asah2 Ankrd61 Tasp1
Hspa12b Serpinb2 Actbl2 E2f2 OR1A2 Nr0b1 Ugt1a6a Trmt9b Dntt Mageb18 Prr27 VN1R5 Anxa10 Hcls1 Ift74 Enthd1 Rgs21 Poc1a C1qtnf5 Tmem225 Erich5 Or1s2 Slc9a3 Gipr Bcl6
Mug2 Or4n5 Mettl25 Pcsk1n Spop Smarca4 Cpvl NUTM2F Il3 Pus7 Rfk Clec9a Pigk Cdh15 Bud13 Kdelr2 Eci2 F9 Crot Spint4 Pgap1 Alg13 Pdgfra Rrh Nt5c3
Ska1 Fbn1 Ccp110 Tafa2 OR5BS1 Nedd9 Or52a5 Phldb2 Aldh4a1 Afap1 Acsm3 Ankrd37 L3mbtl4 Ssbp1 SPINK9 Ipmk Kcnh1 Colq Supt16 Lrrc19 Fam151b Cdhr4 Igfn1 Spmip11 Dock7
Hebp1 Tmem74 Dynlrb1 Or51f2 Tlr4 Lcn8 A1cf Tspan7 Abhd10 Vxn BOD1L2 Cd209a ZNF519 Otx2 Pcdhb16 Ddx56 Lce1m Sox6 Prdx5 Mettl21c Anxa13 Abhd14b Gpr183 Ikzf2 Selenoi
Prr18 Ccnb3 Laptm4a Aifm3 Cavin2 Fam149b Nrdc Srfbp1 Ndufaf8 Agr3 Sult2a1 Aldob Ccndbp1 Derl1 Emc2 Ap5m1 OR5W2 Cby2 Eif1ax Lysmd2 Agr2 Dmtf1 Scg2 CST9L Ppig
Mat2b Mid1ip1 A2m Rasl11a Pde6c Ankrd35 Mtfmt Plcd4 Scin Rnf128 Cdh20 Pgcka1 Kplce OR13C8 Trappc13 Apol7a Fuca1 Atp11c Slc12a1 Fbxo34 Pole2 Scn10a Sptlc3 Akr1b10 Ugt1a7c
Helb Pdzrn4 Mmp9 Scamp2 Or10x1 Pmp22 Yif1b Trp53rkb Or10v1 Adgrg4 Or8d2 Clns1a Havcr1 Otoa Arl13b GTF2IRD2B OR7A17 Rplp2 Atp6v0b Bco2 Ctps2 Sema3a Colec10 Pm20d1 Nkap
ZNF121 Or1n1 Mmd Nox3 SLCO1B1 Klhdc1 Or10p1 Ap3b2 Tmeff2 Or13g1 Hdac8 Pkd2l2 Mrnip Clta Rab36 Vps41 Fat1 Rnf6 Cntln Phka2 Pck1 Arhgap28 Ero1b Pyroxd1 Cd38
Raet1e RBMY1D Dhx8 Fyn Gp2 Ipo9 Cd79a Cfap157 E2f4 Ect2 Capza1 Sdhaf4 Wscd1 Ccdc201 Fbxo17 Fbxo7 Mfap5 Tpst2 Agtpbp1 Msn Prpf40b Dynlt2b Neu4 Nwd2 Ptrh2
Cnbd2 Shld3 Calb1 Lypla1 Isca1 Mtmr2 Iqcj Spata7 Gjd2 Il17d Trpm8 Plekhs1 Cfap126 Fscb Hal Or9g4 Skap1 Pced1b Bmp2k Cwf19l2 OR9H1 Extl2 Spink1 Pglyrp1 Atg4b
Cxcl10 Serpinb9 Muc20 Mogat1 Cdkal1 Phex Fancd2 Abhd14a Gpr149 Aldh1a1 Mrps35 Gpr85 Prpf6 Fam222b Stap1 Bbs1 Haus3 Huwe1 Nrde2 Pms1 Spg11 Ostc Crisp3 Hook3 Spag16
Mtmr9 SPIN2B Fam171b Slc4a1ap Gprc6a Lhx9 Bbs9 Drc7 Trp53 Akt2 Rcan1 Dnajc14 Rsl1d1 Alyref Vrk3 Cycs Or4a15 Rec114 Aadacl4 Ssr2 Pcdhb12 Nlrp5 Henmt1 Gpr52 Zdhhc18
Cdca7l Soat1 Or10ad1 Ptprb Ppip5k1 Tubgcp5 Pou2af3 Twf1 Prlr Mageb5 Ciroz Or10g9 Dach2 Cnih1 Wfdc2 Or2a12 Sparc Pygl Tmem97 Il34 Tm9sf4 Hoxb6 Clk4 Hipk4 Crisp1
Fbxw20 Nckap5 Pzp2 Drp2 Ang Tom1 Ascl3 Or8u3 Sfswap Zkscan1 Lmf1 Kcne1 Mmp12 Tmco6 Nans ZNF384 Cd300lf Bora Plppr2 Klrc1 Lrif1 Msra Ecd Itgad Lrrtm4
Atp6v1h Irag2 Carmil3 Pcdha5 Nme7 Or52r1 Jsrp1 Capn13 Polr2m FAM9B Aste1 Tceanc Kcnh8 Fbxo43 Smim31 Ddx19a Srpk2 Rasl12 Slc39a12 Cngb3 Tmem212 Chrna5 P2ry14 Brix1 Grk2
Ehbp1 Iqcb1 Uqcrc1 Arl8b Necap1 Dpm3 Gpr83 Hdhd5 Akr1e1 Plpp5 Nat8 Chia1 Sec23ip Trim58 Tgm4 Rbmxl1 Cldn8 Gbp4 Tmem45a Rexo4 Ndufb1 Cul2 Sppl2a Ktn1 Pik3r4
Itfg2 Ttl Xiap Eif2ak4 Gpld1 Rab18 Cdh9 Tysnd1 Trpc6 Shoc1 Mybpc1 Ocm Cpne4 Rtca Cdr2 ZNF791 Nhlh2 Srek1ip1 Dspp Or52n4 Ubr3 Zbbx Plin1 Svil Dock8
Cxcl3 Or56a4 Gstm3 Trim26 Dusp21 Angptl7 Acsm1 Mtcl3 Pclaf SLFN12L Naa20 Chrm2 Ints2 Cdc7 Or4f15 Zcchc2 Fndc8 Stx8 Sh2d1b1 Pecam1 Kdg4 Pcdhga7 Ptgs2 Smim13 Atg16l1
Ackr2 Ccr9 OR5H15 Rhot2 TGIF2LY Mrgprx1 Ctse Ddo Sub1 Mlkl Pth2r Rpn2 Antxr1 Grid2ip Ergic3 Iqcf6 Pcgf1 Xpot Grm5 HBE1 PRAMEF7 Col25a1 Dctd Ccnc Rfxank Aldh7a1
Dcx Or8k3 Tbx22 Rbm11 Mapk14 Mblac1 Akap14 Tepsin Serpinb6a Hnrnpa1 Pnpo B3galt2 Poc5 Mrpl41 OR2T5 Hemk2 OR7G3 Slc28a1 Rab3gap1 SERPINB3 Senp2 TRIM6-TRIM34 Bdh1 Rnf212 Krt26
Tmem236 Or52k2 Pcdhga9 Rxfp1 Hook2 Klhl41 Mthfd2 Serpind1 Or11h7 Rpl15 Dync2li1 Hyal4 Olfm4 Azin2 Nicn1 Hmox2 MAGEC3 PPP1R2B Fcer1a Cfap263 Golga4 Sp5 Epgn Bclaf3 Adck5
Ogfrl1 Pard6g Ptdss2 Dkk4 Frmd3 Gnpda2 Msantd5 Ddx18 Retnlb Pcdhgb7 Kbtbd12 Runx2 Zcchc7 Ctrb1 OR4F29 SLCO6A1 Krr1 Sult1e1 Lgals4 Ifit1bl2 Tagap Rint1 Rmdn1 Pcdhgc3 Tshb
Kdf1 Ypel1 Or2ag2 Mib1 Smox Btg4 Pofut3 Prim1 Pam16 Rrs1 Sec62 Or4s2 Wtap Zfp422 Pcdhb1 Cimip1 Cdh19 Or4c3 Mzb1 Manbal Dusp6 Larp7 Micu3 Tmem192 Dcaf11
Pot1a Prkcsh Sun1 Abcc9 Lgals3 KRTAP13-3 Ldlr Ccdc198 OR10H3 Prpf39 Usp18 Phf6 Il18 Wdr37 Zc3h13 Enpp3 Ccdc107 Tmigd1 Top1 Tfam F2rl2 Aasdhppt Hsbp1l1 Tbc1d9 Insig2
Hdhd3 Polr1f Nes Luzp2 Pi4k2b Or1j4 Tsacc Hsd3b1 H2ap Anapc5 Taf7 Pdss1 Spata4 CT45A10 Selenon Zswim8 Arhgef7 Cdc5l Ddi2 Ell3 Adam7 Lpin2 Krtap24-1 Ercc5 Npb
Tmem167 Serpinb11 Tmem63c Gfral Calcoco1 Hao2 Tlr8 H3Y2 S100g Immp2l Meioc Edar Nutf2 Terf2 Zfand1 Etnppl Rasal3 Rpl3l Adora3 Nuak2 Hnrnph2 Cops3 OR7G1 Polr1b Taf5
Gprasp3 Npy1r Add3 Cxadr Bmp5 Dctn4 Spice1 Mturn Bend3 Cs Cep152 Nars1 Mapk3 Or5a1 Shcbp1 Fanca Slc9b1 OR5T3 Tmprss11f Taf1b Tmprss7 Slc4a10 Lman1 Ppp1ca Gnpnat1
Lats2 Crnn Dppa4 Rpp14 Or51b4 Spdl1 Idh3a Pgc Muc15 Ythdc2 Dusp28 Fndc9 Naa35 Zfp750 Ccdc170 Or10d3 Mpc1l Mt3 Ndc1 Exosc1 Slc22a14 Senp7 Myof Trim61 ZNF780A
Scyl3 Gp6 H4C15 Zfp57 Pax9 Asic5 Or6f1 Oplah Pla2g12a Spink5 Htr2c IGFL4 S100a2 Slc35h1 Catsper4 Ccdc172 Elavl4 Cd36 Abat Hdac9 Slc38a5 Cstf2t Or4p4 Pcdhb5 Gart
Dpt Pxt1 Mocs1 Dnai7 Pmch Gltpd2 Arsi OR14A2 Or2y1 C1qtnf3 ZNF383 Or8b3 Or13c3 Snrnp27 Prrc1 Gmnc Or52e5 Jcad H2bc1 Gba1 Xrcc4 Pin4 Ube2q2 Cish Aknad1
Gpr174 Tle3 Abcd4 Kansl1 Dad1 Cfh Ccdc106 Tmem52 TAS2R13 Klhl8 Vwf C1s1 Zbtb11 Pfkfb4 Glyat Cask Acp3 Atf4 Tnr Wdr91 Spcs3 Cd59a Myh8 Cetn2 Atg10
Med6 Sult1b1 Mrpl11 Ush2a Zfp541 Ybx3 Gatb Crtc1 Prnp Atg4a Ca1 Guf1 Slc6a20b Cracd Snx16 Ppih Asz1 Flacc1 Atoh7 RNASET2 Plet1 Rimoc1 Lrrc59 Pla1a ZNF429
Mtmr6 Slc29a1 Fundc2 Or13a1 Sowahd Popdc1 Phtf1 ZNF334 Crlf2 Capns2 Btf3l4 Mef2c Rnls Txnl4b Arl6 Dtwd2 Pcdhga8 KIR2DL4 Ifi44l Plscr4 Aqr Tfec Cfhr1 Kremen1 Atp13a4
Cerkl ZNF845 Rab38 Dot1l Slc35f6 Cpq Cntnap2 Or6c2 Shld2 Cdc45 Aurkb Or10z1 Kng1 Nadk2 Lurap1l Spata31g1 Rpgrip1l Asdurf Agmo Ankrd44 Klk13 Xbp1 Ndufaf1 Spink13 Acyp2
Nbas Lims2 Or11g2 Med11 Ttc17 Sptlc1 Bsph1 Dtd2 Gp5 Pml Pex2 Gzmk Trim7 Champ1 Cox17 Dsel Or2a25 Arb2a Ckap5 Wdr44 Tmem38b Tent5d Or56b2 Bpnt1 Ercc3
Api5 Ppp1cb Or10s1 Abcc12 CLDN34 Steep1 Or6c6 Ifi35 TCL1B Dpp6 Slirp Drgx Rnaseh1 Ttll1 Or2t35 Strit1 Kcnmb3 Gjd4 Abhd16a SPATA31D4 TAS2R10 Plscr5 Ormdl2 G6pc1 Ppy
Nfxl1 Sulf1 Krtap3-1 St7l Prss58 Mterf2 Tktl1 Plxna2 Mgat4d Hepacam2 Mmp27 Actrt1 Arap2 Gal3st3 Neurod2 Or8i2 Cd300lb Hjurp Rnase4 Zfp260 Fdxacb1 Glipr1l2 Rlbp1 Slc6a18 Or2t1
Ugt2a2 GRAPL N4bp2 DEFB136 Dpp8 Srpk1 Fbxw2 Msr1 Nipsnap2 Spag17 Cdc25a Bclaf1 Lnx1 OR5T2 Or8k1 Zfp82 Lrtm3 Atp6v1g3 Gsdmc Desi2 Prpf3 Oprm1 TAAR8 Rpl28 Mrpl9
Or5c1 Cacng3 Vdr Ddx47 Rag2 Ogn Hopx Tmem35b ISOC2 Ubap1 Srl Majin Csta1 Cd28 Or6x1 KHDC1L Nipsnap3a Smco1 Kpna1 Tbata Tfrc Smtn Pcdhac1 Trim16 Htr2a
Arhgap29 Xrn1 Ctsk Tnfsf4 Rgs18 Hnmt Itgax Musk Dcaf8 Il10 DEFB110 Nps Fmr1nb Klk1 ST20-MTHFS Fancc Plin4 Mrpl1 Irgm1 Zbtb12 Klk12 Igsf11 Tfeb Commd3 Plk4
Odad2 Cxcr1 CEACAM21 Qtrt2 Foxn3 Trim43b Or6c65 Or5m11 Prss27 Snrpd2 Mfn1 Gsc Scn8a Mindy4b-ps Optn Stat2 Noxred1 Cdc42se1 Atic CLEC4C Septin14 Afm Asb11 Kcnj13 Cfap52
Galk2 Jpt2 Angptl3 Slc9b2 Stk40 Tas2r146-ps1 Itga10 Zfp426 Top2a Borcs8 Tmppe Ccdc169 Cckar ZNF561 Ermap Elovl6 Samsn1 Htr2b Otogl Garin2 Ctbs Dscam KIAA0408 OR51V1 Ppm1k
Or5i1 Erfe Hoxa2 Cd209b Usp9y Septin6 Pudp Glipr1l1 Ppif Lyg1 Lynx1 Inhca Nphp1 SLC22A9 SERPINA3 Errfi1 Fchsd2 Emc3 Aspscr1 Rpl3 Naprt Eme1 ERVFRD-1 Rasgrf2 FPGT-TNNI3K
Stk4 Iqcm Trim60 Rb1cc1 Nek9 Igip Rgsl1 Dppa3 Serinc2 Kdm4c Wdr70 Csmd3 Jchain Mapre2 H2bc13 Mmp3 Psmb4 Gemin6 Snx11 Or5k3 Syp Or51i1 Nfkbie Ppa2 Kdm2b
Nucb2 Adar Ythdc1 Fbxl5 Ubald2 Atp6v1b2 Thoc2 Spata31h1 Rnase12 Or4c15 Or5b3 Pfas Zmym5 Hesx1 Nin Tpp2 TCP10L Krtap3-3 Tmt1a Or5b12 Treml2 Amigo2 Dapl1 Mrpl35 Or6c76
Skp1 Tcaim Or4a47 Paqr8 Hsd17b3 Stk39 Or8a1 Or4e1 Dnaaf9 Aga CYP4F2 CYP3A5 Mob1b Etfb Lyg2 Rps19bp1 Ap2m1 Slc10a2 Arl2bp Clint1 Pum1 Ace2 Galnt5 SPATA31F1 Cbr4
Phyhipl Slc6a5 Vwa5a Ckap2 Pcdha2 Pcbd1 Tnik Socs6 Tmem207 Crppa Tep1 Malsu1 Igsf1 Mefv Reps1 Iqcf1 Gcnt1 Tusc3 Serpina7 Fto Skida1 OR5M1 Epha3 Stk25 Orm2
Pias3 Grpr Vkorc1 Mstn GTF2H2C Tnfrsf11b B4galt7 Ifi44 SLC60A2 Oosp2 Magea10 Cep135 Tmbim1 Cep78 KIAA1958 Artn Tmprss11e Fshb Cela3a ZNF189 Xpo6 Cdk18 Aqp4 Fdcsp Fmo1
Cmc1 Ppt1 Sult6b1 Rfc2 Apobec2 Mepe Clec4n Pdpr YAE1 Otud6b Or2a14 Or4k5 Tespa1 Opn5 Mybbp1a Tas2r142-ps5 Ttr Ip6k1 Prr32 As3mt Supt3 Lrit2 Ddb2 Myrfl Taf4b
Neil3 Ireb2 Rarb Brinp3 Gatad1 Slc19a1 Sgcb Rptn Ccdc62 OR5P3 Cd53 Ccl27a Ift52 Sh3d19 SLC9C2 Smim30 Sun3 Ms4a8a Pno1 Dst Tafa1 OR8K5 Olr1 Eif2b2 Zscan25
Pspn Trdmt1 Itga6 Ahcyl2 Clec10a Pcdha3 Prdm14 Cops2 Htd2 Parg Fmo4 Cul5 Rap2b Lum Cklf Slc1a7 OR7G2 Marcks Cacna1a Tent4b Zw10 Selenot Mcc Swt1 Or51l1
Dclk2 Sgcz Cd40lg REG1B Inpp4a Nucks1 Ifnb1 Cldn10 Nek4 Mad1l1 Mtdh Tcp1 OR9G9 Ankrd31 Pcdha4 Wfdc11 Hmgcll1 Fhip2a Bri3bp Gbp2 Tbce Ptp4a1 Lsm4 Taf2 Etfrf1
H2ac4 Faim Nlrp9b Percc1 Trmt1l Scarb2 Nmd3 Ahsp Tmem128 Psma2 Myo1e Ankrd49 Oas1b Dnase2b H1f3 Prl Btbd3 Ear3 Bpifc SLCO1A2 Palld Guca1b Chaf1a Sgk1 Mknk2
Gpm6b KRTAP13-2 Scn4a Mtpap Lrr1 Slc17a3 Amtn Lgi2 Rbm44 Dbf4 Plpp3 Ostn Pcdha9 Smndc1 Areg Phox2b Pla2g4c Cxxc1 Pcdhb4 Sdcbp Cort Mospd2 Slc38a1 Ttc23 Prdm8
Stimate Sirt5 Yars2 Drc8 OR2AJ1 Ppp1r12a Qrfpr Gabrg2 Tac2 Fabp2 Prpsap1 Dhrs7c Pcdhgb5 Rhag Or4d6 MBD3L5 Tlr1 Med12 Tsc1 Tnn Tsr2 Cirbp Dnajc5g Ppp2r2b Timm17a
Atg4c Pskh1 Sycp3 Or5al1 Ggt5 Cfi Daw1 Zkscan4 L3mbtl3 Rmnd1 Ntn1 Drc11l Sparcl1 Rps16 Abl1 Leng1 Arfip1 Ptprz1 Bub1 Nsfl1c Map2k7 Fam170a OR8G3 ZNF274 Spata17
Ubxn2a Ppil4 Rsbn1 Or4b1 Tmem255b Swi5 Prorp Pnkd Slco1c1 Cnga1 Ikzf1 Olfml2b Sh3bgrl Garre1 Tex51 Il1rap Plppr5 OR5P2 Fam216b Glo1 Ugt3a2 Pkn1 Ccdc57 Ptprq Or8b12
Lyrm2 Or52b2 Fgl2 Aurkaip1 CYP4F12 Tspan32 Prpf8 Hmgcs1 Nt5m Rad18 Faxdc2 Or4l1 Sgpp2 Angptl1 Natd1 Nfia Aldh3a1 Kctd4 Tmem126a Rhbdd2 Gng3 Tut7 Rdh8 Lipt2 A4gnt
CCL21 Krt28 Wdr36 Capstert Ctxn2 Zcwpw2 Tfap2d Stox2 Snd1 Abi2 Cpsf7 Drg2 Tmem62 Prps1l1 Smim40 Abcb1b Tpst1 Aars1 OPN1MW3 Eif2b3 Ntrk3 Gosr2 Epyc DEFB130B Liph
Pdxdc1 Sntb2 Scfd1 Or9i1 Cdh10 Slc35a5 Rps27a Fam117b Brdt Abca8b Atp6v1c1 Baat Ankrd54 Dsg1a Gpr18 TIMM23B Cadm1 Kctd1 Ly6g5b Cpxcr1 ZNF317 Ndn ZNF358 Tal1 Lrrc9
Klrb1 Or13d1 Or5m9 Tpgs1 Ripk2 Klhl7 Cep295 Dctn2 Rpe65 Ovgp1 Arhgap6 Aff4 Pcdhb2 Crebzf Vapb Ugt2a1 B4galt3 Wdr33 Phf11 Eps8 Psd3 Zc3h14 TP63 Clec2d ZNF397
Vwc2l Slc26a3 Or52e2 Ceacam18 Alkal1 Fam50b Nanos2 Asb17 Washc4 Bhmt Rps6ka6 Asxl2 Uchl3 Zfp775 Mmgt1 Ugt2a3 Nlrp4e Dcaf17 Aspn Yipf4 Tlr7 Hmmr Susd6 Smim15 OR8G5
TAS2R7 Pcdhb3 Gripap1 Fam234b Mrps6 Pclo Exosc4 OR5L1 Araf P2ry12 Or10g3 Rere Nfkbiz Shmt2 Tbpl2 Sp8 Tmem260 Pcyt1b Dhx38 Capsl Psen2 F8 CHD9NB Or4f17 Idi2
Or6c74 Erp27 OR12D3 SERPINB1 Ccdc181 Get1 Agtr1a Gemin2 Or8j3 Or6c75 FAM156A Aadacl3 Abtb3 Trappc3l Hsf2 Cdcp2 Vldlr DYNLT2 Klhdc8b Dusp19 Cd247 Mcoln1 Dph5 Ggcx Parp9
Commd10 Gpn1 Nrbp1 Atg2a Pla2g1b Rbm25 Rnf20 Slc25a5 DEFB116 Psph Ccdc188 Serpini2 Tec Anks4b Lmtk2 Cox7a2l KRTAP4-5 Il1rl1 OR8U1 Cox16 OR10AG1 Rpl27a Ubr7 Lpar4 Or51b6
Cdca8 OR4C45 Rps6ka5 Fut8 Plppr3 Faxc TMSB4Y Fanci Hspa12a Or1b1 Pik3c2g Htr3b Cuedc2 Kif4-ps Sdhd Pcdhga4 OR4C46 Dkk1 Rdh16 Kif2a Zfp146 Fuca2 Abhd13 OR5F1 Rita1
OR2T7 Rrad Ccdc73 Prepl Dhx32 Mtm1 Has2 Ptgr2 Lsmem1 Dhtkd1 Pbdc1 TAS2R14 Or1q1 Slc28a2 Galm Pfn4 Aicda Epc1 Rxrg Hmg20a OR8H3 Or10q1 Elac1 Agxt Gemin5
Il13ra2 Hspe1 Dux Ros1 Acaca Wdr20 Gprc5d Mbip Srsf1 Or2d3 Bbox1 Hsd17b7 Snrpa Medag Gpr34 Gata4 Msrb2 Rubcn Atg5 Enkur H1f2 Mrpl45 Map3k4 Bacc1 Setd6
Sec61a2 Dhdh Slc6a2 Lipm Zfp652 Cox5a Aars2 Or8d1 Il2 Or10a3 Spink14 Kdm4d Frat1 Arfgap1 Abraxas1 Cyp2r1 Zzz3 Cela2a Grk4 Taf8 Pcdhb6 Atrn Gpr87 Sap18 Gcnt3
Cyp4b1 VN1R4 Bean1 Tmod1 Akap17a Spacdr Tspan6 Foxc2 Ms4a5 Ccnh Tomm20l Dcph1 Usp48 Slc25a17 Cyp11a1 Cbr1 Abcb7 C4bp Cox7a2 Prss57 Mvd Scpep1 Kif24 Zfp804a Rmp64
Parpbp Clhc1 Aspa Mettl8 L3mbtl1 Cox6b1 Eno4 Tspyl4 KRTAP4-3 Stk31 Ppp1r15b Cdk14 Gpx6 Or6c3 Psmd14 Dnmt3b Esr1 Plscr1 Enam Nme6 DEFB107A Hmgxb4 Trabd Srsf10 Casp1
Ift81 Cylc1 Cers1 Dpy30 Nedd1 Adcy8 Trpv2 Or5d18 Rora OR4C16 Cwc22 Gpr180 Tslp ZNF420 Pum3 Elovl5 Fam111a Psma8 Vps72 Fam107b Pcdhb15 Bace1 Rpap1 LPA

Gene list: HMX2
